Gene list: Fabry disease
Species: Homo sapiens
Database: Enrichr library Rare Diseases AutoRIF Gene Lists
Set type: genes associated with a disease
Resource: https://amp.pharm.mssm.edu/geneshot/

Genes (145):
- ABCA1 (ATP binding cassette subfamily A member 1)
- ABO (ABO, alpha 1-3-N-acetylgalactosaminyltransferase and alpha 1-3-galactosyltransferase)
- ABR (ABR activator of RhoGEF and GTPase)
- ACD (ACD shelterin complex subunit and telomerase recruitment factor)
- ACE (angiotensin I converting enzyme)
- ACR (acrosin)
- AGA (aspartylglucosaminidase)
- ALB (albumin)
- ANG (angiogenin)
- APC (APC regulator of Wnt signaling pathway)
- APOE (apolipoprotein E)
- ASL (argininosuccinate lyase)
- BAD (BCL2 associated agonist of cell death)
- BCR (BCR activator of RhoGEF and GTPase)
- BID (BH3 interacting domain death agonist)
- BPI (bactericidal permeability increasing protein)
- BTK (Bruton tyrosine kinase)
- C2 (complement C2)
- C3 (complement C3)
- C5 (complement C5)
- CA2 (carbonic anhydrase 2)
- CAD (carbamoyl-phosphate synthetase 2, aspartate transcarbamylase, and dihydroorotase)
- CAST (calpastatin)
- CBLIF (cobalamin binding intrinsic factor)
- CCL18 (C-C motif chemokine ligand 18)
- CCR5 (C-C motif chemokine receptor 5)
- CD19 (CD19 molecule)
- CD1D (CD1d molecule)
- CD34 (CD34 molecule)
- CD4 (CD4 molecule)
- CD40 (CD40 molecule)
- CD74 (CD74 molecule)
- CEL (carboxyl ester lipase)
- CIMAP3 (ciliary microtubule associated protein 3)
- COIL (coilin)
- COL4A1 (collagen type IV alpha 1 chain)
- CRP (C-reactive protein)
- CST3 (cystatin C)
- CTH (cystathionine gamma-lyase)
- CTNS (cystinosin, lysosomal cystine transporter)
- CXCR4 (C-X-C motif chemokine receptor 4)
- DBP (D-box binding PAR bZIP transcription factor)
- DMD (dystrophin)
- EGFR (epidermal growth factor receptor)
- F5 (coagulation factor V)
- F8 (coagulation factor VIII)
- FBN1 (fibrillin 1)
- FEV (FEV transcription factor, ETS family member)
- FOS (Fos proto-oncogene, AP-1 transcription factor subunit)
- FOXP3 (forkhead box P3)
- G6PD (glucose-6-phosphate dehydrogenase)
- GAA (alpha glucosidase)
- GAL (galanin and GMAP prepropeptide)
- GALC (galactosylceramidase)
- GBA1 (glucosylceramidase beta 1)
- GLA (galactosidase alpha)
- GLS (glutaminase)
- GRINA (glutamate ionotropic receptor NMDA type subunit associated protein 1)
- HBB (hemoglobin subunit beta)
- HK2 (hexokinase 2)
- HMOX1 (heme oxygenase 1)
- HP (haptoglobin)
- IARS1 (isoleucyl-tRNA synthetase 1)
- ICAM1 (intercellular adhesion molecule 1)
- IDS (iduronate 2-sulfatase)
- IDUA (alpha-L-iduronidase)
- IGF2R (insulin like growth factor 2 receptor)
- IL10 (interleukin 10)
- IL4 (interleukin 4)
- IL6 (interleukin 6)
- INA (internexin neuronal intermediate filament protein alpha)
- ITCH (itchy E3 ubiquitin protein ligase)
- KCNN4 (potassium calcium-activated channel subfamily N member 4)
- KIN (Kin17 DNA and RNA binding protein)
- KIT (KIT proto-oncogene, receptor tyrosine kinase)
- KY (kyphoscoliosis peptidase)
- LAMP1 (lysosome associated membrane protein 1)
- LAMP2 (lysosome associated membrane protein 2)
- LAT (linker for activation of T cells)
- LEP (leptin)
- M6PR (mannose-6-phosphate receptor, cation dependent)
- MAL (mal, T cell differentiation protein (MAL blood group))
- MALL (mal, T cell differentiation protein like)
- MARCO (macrophage receptor with collagenous structure)
- MEFV (MEFV innate immunity regulator, pyrin)
- MIF (macrophage migration inhibitory factor)
- MOG (myelin oligodendrocyte glycoprotein)
- MOS (MOS proto-oncogene, serine/threonine kinase)
- MSC (musculin)
- MYBPC3 (myosin binding protein C3)
- MYC (MYC proto-oncogene, bHLH transcription factor)
- MYH7 (myosin heavy chain 7)
- NAGA (alpha-N-acetylgalactosaminidase)
- NAV1 (neuron navigator 1)
- NMS (neuromedin S)
- NOS2 (nitric oxide synthase 2)
- NOS3 (nitric oxide synthase 3)
- NOTCH3 (notch receptor 3)
- NOTO (notochord homeobox)
- NPC1 (NPC intracellular cholesterol transporter 1)
- NUCLEOLIN (nucleolin multifunctional protein)
- OGT (O-linked N-acetylglucosamine (GlcNAc) transferase)
- PAH (phenylalanine hydroxylase)
- PDE4D (phosphodiesterase 4D)
- PELO (pelota mRNA surveillance and ribosome rescue factor)
- PGD (phosphogluconate dehydrogenase)
- PIGA (phosphatidylinositol glycan anchor biosynthesis class A)
- PKD2 (polycystin 2, transient receptor potential cation channel)
- PKHD1 (PKHD1 ciliary IPT domain containing fibrocystin/polyductin)
- POLE (DNA polymerase epsilon, catalytic subunit)
- PON1 (paraoxonase 1)
- PRKAG2 (protein kinase AMP-activated non-catalytic subunit gamma 2)
- PRKN (parkin RBR E3 ubiquitin protein ligase)
- PSAP (prosaposin)
- PTGS2 (prostaglandin-endoperoxide synthase 2)
- REN (renin)
- RHO (rhodopsin)
- SAR1B (secretion associated Ras related GTPase 1B)
- SCD (stearoyl-CoA desaturase)
- SCN9A (sodium voltage-gated channel alpha subunit 9)
- SFN (stratifin)
- SHBG (sex hormone binding globulin)
- SLA (Src like adaptor)
- SLN (sarcolipin)
- SMPD1 (sphingomyelin phosphodiesterase 1)
- SOX2 (SRY-box transcription factor 2)
- SP1 (Sp1 transcription factor)
- SSB (small RNA binding exonuclease protection factor La)
- STRADA (STE20 related adaptor alpha)
- TAT (tyrosine aminotransferase)
- TERT (telomerase reverse transcriptase)
- TG (thyroglobulin)
- TGFB1 (transforming growth factor beta 1)
- THBS1 (thrombospondin 1)
- TLE5 (TLE family member 5, transcriptional modulator)
- TLR4 (toll like receptor 4)
- TNF (tumor necrosis factor)
- TNNI3 (troponin I3, cardiac type)
- TNNT2 (troponin T2, cardiac type)
- TRPV1 (transient receptor potential cation channel subfamily V member 1)
- TTPA (alpha tocopherol transfer protein)
- TTR (transthyretin)
- TYR (tyrosinase)
- UMOD (uromodulin)
- VWF (von Willebrand factor)
